positive regulation of T-helper 17 cell differentiation (GO:2000321)
Mus musculus, miEAA, GO Annotations mature

microRNAs (1):
- mmu-miR-21a-5p
